Organism: Homo sapiens
Source: Harmonizome dataset GO Biological Process Annotations
Set type: biological process
Association: gene-biological process associations from curated gene annotations
Measurement: association by literature curation

Genes (23):
ACAD8, ACADSB, ACAT1, ALDH6A1, AUH, BCAT1, BCAT2, BCKDHA, BCKDHB, BCKDK, DAO, DBT, DLD, GHR, HIBADH, HIBCH, HMGCL, HSD17B10, IVD, MCCC1, MCCC2, STAT5A, STAT5B

Set: branched-chain amino acid metabolic process
The chemical reactions and pathways involving amino acids containing a branched carbon skeleton, comprising isoleucine, leucine and valine. (Gene Ontology, GO_0009081)
Link: http://amigo.geneontology.org/amigo/term/GO:0009081
